Organism: Homo sapiens
Source: Gene Ontology annotations
Aspect: molecular function
Evidence codes: IBA biological aspect of ancestor; IDA direct assay; IEA electronic annotation; TAS traceable author statement

Genes annotated directly (5):
- PGLYRP1 (peptidoglycan recognition protein 1): enables, IDA PMID:11461926; IBA; IEA
- CD14 (CD14 molecule): enables, TAS PMID:8798531
- PGLYRP4 (peptidoglycan recognition protein 4): enables, IDA PMID:11461926; IBA; IEA
- PGLYRP2 (peptidoglycan recognition protein 2): enables, IDA PMID:11461926; IBA; IEA
- PGLYRP3 (peptidoglycan recognition protein 3): enables, IDA PMID:11461926; IBA; IEA

GO term: peptidoglycan immune receptor activity
Combining with a peptidoglycan and transmitting the signal to initiate an innate immune response.
Identifier: GO:0016019
Parent terms: is a pattern recognition receptor activity
